Organism: Homo sapiens
Source: Harmonizome dataset CTD Gene-Disease Associations
Set type: disease
Association: gene-disease associations by manual literature curation
Measurement: association by literature curation

Genes (54):
- CALR (calreticulin)
- PXN (paxillin)
- IFNB1 (interferon beta 1)
- CASP8 (caspase 8)
- FASLG (Fas ligand)
- SELP (selectin P)
- SERPINE1 (serpin family E member 1)
- VEGFA (vascular endothelial growth factor A)
- MIR122 (microRNA 122)
- CASP9 (caspase 9)
- CXCL10 (C-X-C motif chemokine ligand 10)
- RELA (RELA proto-oncogene, NF-kB subunit)
- ICAM1 (intercellular adhesion molecule 1)
- FOXP3 (forkhead box P3)
- CREB1 (cAMP responsive element binding protein 1)
- TP53 (tumor protein p53)
- TIMP3 (TIMP metallopeptidase inhibitor 3)
- BAX (BCL2 associated X, apoptosis regulator)
- CASP7 (caspase 7)
- CDKN1B (cyclin dependent kinase inhibitor 1B)
- EMP3 (epithelial membrane protein 3 (MAM blood group))
- NCF1 (neutrophil cytosolic factor 1)
- F3 (coagulation factor III, tissue factor)
- MGMT (O-6-methylguanine-DNA methyltransferase)
- CD14 (CD14 molecule)
- PTGS2 (prostaglandin-endoperoxide synthase 2)
- CASP3 (caspase 3)
- MIR223 (microRNA 223)
- FAS (Fas cell surface death receptor)
- IL1B (interleukin 1 beta)
- PTPRC (protein tyrosine phosphatase receptor type C)
- CP (ceruloplasmin)
- PRKCD (protein kinase C delta)
- POSTN (periostin)
- SLC25A4 (solute carrier family 25 member 4)
- AKT1 (AKT serine/threonine kinase 1)
- MAPK3 (mitogen-activated protein kinase 3)
- BIRC3 (baculoviral IAP repeat containing 3)
- MIR132 (microRNA 132)
- MAPK1 (mitogen-activated protein kinase 1)
- SDC2 (syndecan 2)
- IL6 (interleukin 6)
- EGFR (epidermal growth factor receptor)
- NOS3 (nitric oxide synthase 3)
- TAL1 (TAL bHLH transcription factor 1, erythroid differentiation factor)
- CD36 (CD36 molecule (CD36 blood group))
- H2AX (H2A.X variant histone)
- BAD (BCL2 associated agonist of cell death)
- MAPK8 (mitogen-activated protein kinase 8)
- VIM (vimentin)
- NME1 (NME/NM23 nucleoside diphosphate kinase 1)
- PECAM1 (platelet and endothelial cell adhesion molecule 1)
- KLF5 (KLF transcription factor 5)
- NFKB1 (nuclear factor kappa B subunit 1)

Set: Melanoma, Experimental
Link: http://ctdbase.org/detail.go?type=disease&acc=MESH:D008546
